microRNA: rno-let-7f-1-3p
Species: Rattus norvegicus
Database: miRDB v6.0
Method: targets predicted by MirTarget, scored from 50 to 100; a score above 80 is most likely real

Predicted targets, score 80 to 90 (144):
- 9330159F19Rikl (RIKEN cDNA 9330159F19 gene like)
- Aak1 (AP2 associated kinase 1)
- Abcb1a (ATP binding cassette subfamily B member 1A)
- Aff4 (ALF transcription elongation factor 4)
- Akap12 (A-kinase anchoring protein 12)
- Appbp2 (amyloid beta precursor protein binding protein 2)
- Arid4a (AT-rich interaction domain 4A)
- Arih1 (ariadne RBR E3 ubiquitin protein ligase 1)
- Atad2 (ATPase family, AAA domain containing 2)
- Bmal1 (basic helix-loop-helix ARNT like 1)
- Brd1 (bromodomain containing 1)
- C6 (complement C6)
- Cacna1b (calcium voltage-gated channel subunit alpha1 B)
- Cacna1c (calcium voltage-gated channel subunit alpha1 C)
- Calu (calumenin)
- Camta1 (calmodulin binding transcription activator 1)
- Canx (calnexin)
- Ccrl2 (C-C motif chemokine receptor like 2)
- Cdh17 (cadherin 17)
- Cert1 (ceramide transporter 1)
- Cfl2 (cofilin 2)
- Cldn12 (claudin 12)
- Cnbp (CCHC-type zinc finger, nucleic acid binding protein)
- Cnksr3 (Cnksr family member 3)
- Cnnm4 (cyclin and CBS domain divalent metal cation transport mediator 4)
- Cnpy4 (canopy FGF signaling regulator 4)
- Col11a1 (collagen type XI alpha 1 chain)
- Cpsf6 (cleavage and polyadenylation specific factor 6)
- Crebzf (CREB/ATF bZIP transcription factor)
- Crispld1 (cysteine-rich secretory protein LCCL domain containing 1)
- Ctsl (cathepsin L)
- Cul1 (cullin 1)
- Dcaf10 (DDB1 and CUL4 associated factor 10)
- Dcaf6 (DDB1 and CUL4 associated factor 6)
- Dcaf7 (DDB1 and CUL4 associated factor 7)
- Dclk3 (doublecortin-like kinase 3)
- Dll4 (delta like canonical Notch ligand 4)
- Efs (embryonal Fyn-associated substrate)
- Eif3e (eukaryotic translation initiation factor 3 subunit E)
- Eif4a2 (eukaryotic translation initiation factor 4A2)
- Eif4enif1 (eukaryotic translation initiation factor 4E nuclear import factor 1)
- Eps15l1 (epidermal growth factor receptor pathway substrate 15-like 1)
- Erf (Ets2 repressor factor)
- Fa2h (fatty acid 2-hydroxylase)
- Fbxo43 (F-box protein 43)
- Fcrl2 (Fc receptor-like 2)
- Fscn1 (fascin actin-bundling protein 1)
- G2e3 (G2/M-phase specific E3 ubiquitin protein ligase)
- Gimd1 (GIMAP family P-loop NTPase domain containing 1)
- Golga2 (golgin A2)
- Gp1ba (glycoprotein Ib platelet subunit alpha)
- Gpalpp1 (GPALPP motifs containing 1)
- Gtf2i (general transcription factor II I)
- Gulp1 (GULP PTB domain containing engulfment adaptor 1)
- Hectd2 (HECT domain E3 ubiquitin protein ligase 2)
- Hes1 (hes family bHLH transcription factor 1)
- Hmgcr (3-hydroxy-3-methylglutaryl-CoA reductase)
- Hnrnpa1 (heterogeneous nuclear ribonucleoprotein A1)
- Hook3 (hook microtubule-tethering protein 3)
- Ik (IK cytokine)
- Insyn2a (inhibitory synaptic factor 2A)
- Itm2c (integral membrane protein 2C)
- Klhdc2 (kelch domain containing 2)
- Klhl24 (kelch-like family member 24)
- Kti12 (KTI12 chromatin associated)
- Laptm4a (lysosomal protein transmembrane 4 alpha)
- Lin54 (lin-54 DREAM MuvB core complex component)
- Lrp6 (LDL receptor related protein 6)
- Lrrc32 (leucine rich repeat containing 32)
- Lrrtm4 (leucine rich repeat transmembrane neuronal 4)
- Ltn1 (listerin E3 ubiquitin protein ligase 1)
- Ly6g6e (lymphocyte antigen 6 family member G6E)
- Mageb16 (MAGE family member B16)
- Mark1 (microtubule affinity regulating kinase 1)
- Masp1 (MBL associated serine protease 1)
- Mbnl2 (muscleblind-like splicing regulator 2)
- Med14 (mediator complex subunit 14)
- Mitf (melanocyte inducing transcription factor)
- Mon2 (MON2 regulator of endosome-to-Golgi trafficking)
- Mphosph10 (M-phase phosphoprotein 10)
- Mt4 (metallothionein 4)
- Ncf1 (neutrophil cytosolic factor 1)
- Nedd9 (neural precursor cell expressed, developmentally down-regulated 9)
- Nfkbia (NFKB inhibitor alpha)
- Nin (ninein)
- Olfm3 (olfactomedin 3)
- Pafah1b1 (platelet-activating factor acetylhydrolase 1b, regulatory subunit 1)
- Pbk (PDZ binding kinase)
- Pcgf5 (polycomb group ring finger 5)
- Plcb4 (phospholipase C, beta 4)
- Ppp1r15b (protein phosphatase 1, regulatory subunit 15B)
- Ppp1r2 (protein phosphatase 1, regulatory (inhibitor) subunit 2)
- Prpf38b (pre-mRNA processing factor 38B)
- Psip1 (PC4 and SRSF1 interacting protein 1)
- Ptms (parathymosin)
- Qki (QKI, KH domain containing RNA binding)
- Ralgds (ral guanine nucleotide dissociation stimulator)
- Rcan2 (regulator of calcineurin 2)
- Relch (RAB11 binding and LisH domain, coiled-coil and HEAT repeat containing)
- Rfx7 (regulatory factor X, 7)
- Rhot1 (ras homolog family member T1)
- Rpgrip1l (Rpgrip1-like)
- Rprd1b (regulation of nuclear pre-mRNA domain containing 1B)
- Scx (scleraxis bHLH transcription factor)
- Selenok (selenoprotein K)
- Sem1 (SEM1 26S proteasome subunit)
- Sephs1 (selenophosphate synthetase 1)
- Sfrp2 (secreted frizzled-related protein 2)
- Sft2d2 (SFT2 domain containing 2)
- Slc23a2 (solute carrier family 23 member 2)
- Slc39a10 (solute carrier family 39 member 10)
- Slc44a1 (solute carrier family 44 member 1)
- Sowahc (sosondowah ankyrin repeat domain family member C)
- Spen (spen family transcriptional repressor)
- Spock3 (SPARC/osteonectin, cwcv and kazal like domains proteoglycan 3)
- Srsf1 (serine and arginine rich splicing factor 1)
- Srsf11 (serine and arginine rich splicing factor 11)
- Srsf2 (serine and arginine rich splicing factor 2)
- Tank (TRAF family member-associated NFKB activator)
- Tbl1xr1 (TBL1X/Y related 1)
- Tcf7l2 (transcription factor 7 like 2)
- Tgfb3 (transforming growth factor, beta 3)
- Tipin (timeless interacting protein)
- Tmem215 (transmembrane protein 215)
- Tmem39a (transmembrane protein 39a)
- Tns3 (tensin 3)
- Tpm1 (tropomyosin 1)
- Trhde (thyrotropin-releasing hormone degrading enzyme)
- Trim63 (tripartite motif containing 63)
- Trpm7 (transient receptor potential cation channel, subfamily M, member 7)
- Tslig2 (tRNA splicing ligase complex subunit 2)
- Tusc3 (tumor suppressor candidate 3)
- Ube2b (ubiquitin-conjugating enzyme E2B)
- Unc79 (unc-79 subunit of NALCN channel complex)
- Usp26 (ubiquitin specific peptidase 26)
- Usp42 (ubiquitin specific peptidase 42)
- Wdr35 (WD repeat domain 35)
- Wnt5a (Wnt family member 5A)
- Xrcc2 (X-ray repair cross complementing 2)
- Ythdf3 (YTH N6-methyladenosine RNA binding protein F3)
- Zbtb14 (zinc finger and BTB domain containing 14)
- Zbtb39 (zinc finger and BTB domain containing 39)
- Zcchc24 (zinc finger CCHC-type containing 24)
- Zfp219 (zinc finger protein 219)

Predicted targets, score 90 to 100 (111):
- Pum2 (pumilio RNA-binding family member 2)
- Serinc1 (serine incorporator 1)
- Lypla1 (lysophospholipase 1)
- Zfp280d (zinc finger protein 280D)
- Ppp4r2 (protein phosphatase 4, regulatory subunit 2)
- Nup35 (nucleoporin 35)
- Tle4 (TLE family member 4, transcriptional corepressor)
- Nudt4 (nudix hydrolase 4)
- Hmgxb4 (HMG-box containing 4)
- Plag1 (PLAG1 zinc finger)
- Mllt10 (MLLT10, histone lysine methyltransferase DOT1L cofactor)
- Arap2 (ArfGAP with RhoGAP domain, ankyrin repeat and PH domain 2)
- Kmt2e (lysine methyltransferase 2E)
- Nasp (nuclear autoantigenic sperm protein)
- Slc18a2 (solute carrier family 18 member A2)
- Fancd2os (FANCD2 opposite strand)
- Dennd2b (DENN domain containing 2B)
- Pias1 (protein inhibitor of activated STAT, 1)
- Syf2 (SYF2 pre-mRNA-splicing factor)
- Dcaf1 (DDB1 and CUL4 associated factor 1)
- Saxo6 (stabilizer of axonemal microtubules 6)
- Scn7a (sodium voltage-gated channel alpha subunit 7)
- Npy1r (neuropeptide Y receptor Y1)
- Kdm2b (lysine demethylase 2B)
- Virma (vir like m6A methyltransferase associated)
- Tle1 (TLE family member 1, transcriptional corepressor)
- Arid4b (AT-rich interaction domain 4B)
- Col4a1 (collagen type IV alpha 1 chain)
- Nxt2 (nuclear transport factor 2-like export factor 2)
- Ebf3 (EBF transcription factor 3)
- Gdap2 (ganglioside-induced differentiation-associated-protein 2)
- Shisa3 (shisa family member 3)
- Kif11 (kinesin family member 11)
- Btaf1 (B-TFIID TATA-box binding protein associated factor 1)
- Cnot6l (CCR4-NOT transcription complex, subunit 6-like)
- Klf3 (KLF transcription factor 3)
- Col13a1 (collagen type XIII alpha 1 chain)
- Sgtb (small glutamine rich tetratricopeptide repeat co-chaperone beta)
- Frs2 (fibroblast growth factor receptor substrate 2)
- Hnrnpd (heterogeneous nuclear ribonucleoprotein D)
- Sox9 (SRY-box transcription factor 9)
- Rab3gap2 (RAB3 GTPase activating non-catalytic protein subunit 2)
- Smarca5 (SNF2 related chromatin remodeling ATPase 5)
- Psd2 (pleckstrin and Sec7 domain containing 2)
- Dock11 (dedicator of cytokinesis 11)
- Cep76 (centrosomal protein 76)
- Tcf3 (transcription factor 3)
- Jag1 (jagged canonical Notch ligand 1)
- Hip1 (huntingtin interacting protein 1)
- Rabggtb (Rab geranylgeranyltransferase subunit beta)
- Rev3l (REV3 like, DNA directed polymerase zeta catalytic subunit)
- Cbx5 (chromobox 5)
- Mageb4 (MAGE family member B4)
- Zfyve16 (zinc finger FYVE-type containing 16)
- Dcun1d4 (defective in cullin neddylation 1 domain containing 4)
- Nfyb (nuclear transcription factor Y subunit beta)
- Carmil1 (capping protein regulator and myosin 1 linker 1)
- Tra2a (transformer 2 alpha)
- Ap1s3 (adaptor related protein complex 1 subunit sigma 3)
- Ddx21 (DExD-box helicase 21)
- Akap9 (A-kinase anchoring protein 9)
- Cilk1 (ciliogenesis associated kinase 1)
- Bdnf (brain-derived neurotrophic factor)
- Rtn1 (reticulon 1)
- Gls (glutaminase)
- Lrrc7 (leucine rich repeat containing 7)
- Irf6 (interferon regulatory factor 6)
- F3 (coagulation factor III, tissue factor)
- Septin9 (septin 9)
- Mex3b (mex-3 RNA binding family member B)
- Pnisr (PNN interacting serine and arginine rich protein)
- Usp32 (ubiquitin specific peptidase 32)
- Chd1 (chromodomain helicase DNA binding protein 1)
- Syngr3 (synaptogyrin 3)
- Capza2 (capping actin protein of muscle Z-line subunit alpha 2)
- Dll1 (delta like canonical Notch ligand 1)
- Prelid3b (PRELI domain containing 3B)
- Plppr5 (phospholipid phosphatase related 5)
- Ccdc126 (coiled-coil domain containing 126)
- Casp8ap2 (caspase 8 associated protein 2)
- Irx3 (iroquois homeobox 3)
- Sfpq (splicing factor proline and glutamine rich)
- Usp25 (ubiquitin specific peptidase 25)
- Arhgef3 (Rho guanine nucleotide exchange factor 3)
- Zfp518a (zinc finger protein 518A)
- Ppp4r3b (protein phosphatase 4, regulatory subunit 3B)
- Mef2d (myocyte enhancer factor 2D)
- Senp7 (SUMO specific peptidase 7)
- Dnali1 (dynein, axonemal, light intermediate chain 1)
- Tob1 (transducer of ErbB-2.1)
- Olfml2b (olfactomedin-like 2B)
- Vezf1 (vascular endothelial zinc finger 1)
- Spry2 (sprouty RTK signaling antagonist 2)
- Bltp1 (bridge-like lipid transfer protein family member 1)
- Dock1 (dedicator of cyto-kinesis 1)
- Fnip1 (folliculin interacting protein 1)
- Tut4 (terminal uridylyl transferase 4)
- Spast (spastin)
- Ccnq (cyclin Q)
- Emp2 (epithelial membrane protein 2)
- Gnai1 (G protein subunit alpha i1)
- Zfp26 (zinc finger protein 26)
- Ubtf (upstream binding transcription factor)
- Ripk2 (receptor-interacting serine-threonine kinase 2)
- Syvn1 (synoviolin 1)
- Mospd2 (motile sperm domain containing 2)
- Brf2 (BRF2 general transcription factor 3B subunit)
- Hycc2 (hyccin PI4KA lipid kinase complex subunit 2)
- Itga6 (integrin subunit alpha 6)
- Ier5 (immediate early response 5)
- Zmym6 (zinc finger MYM-type containing 6)

Transcript models since retired from RefSeq, score 80 or more (3):
NM_001107223, NM_001134361, NM_001106690
